eae
Homo sapiens, Harmonizome dataset GeneRIF Biological Term Annotations

An experimental animal model for central nervous system demyelinating disease. Inoculation with a white matter emulsion combined with FREUND'S ADJUVANT, myelin basic protein, or purified central myelin triggers a T cell-mediated immune response directed towards central myelin. The pathologic features are similar to MULTIPLE SCLEROSIS, including perivascular and periventricular foci of inflammation and demyelination. Subpial demyelination underlying meningeal infiltrations also occurs, which is also a feature of ENCEPHALOMYELITIS, ACUTE DISSEMINATED. Passive immunization with T-cells from an afflicted animal to a normal animal also induces this condition. (From Immunol Res 1998;17(1-2):217-27; Raine CS, Textbook of Neuropathology, 2nd ed, p604-5) (Experimental Factor Ontology, EFO_0001066)

Set type: biological term
Association: gene-biological term associations from literature-supported statements describing functions of genes
Measurement: association by literature curation

Genes (19):
- TGFB1 (transforming growth factor beta 1)
- IL10 (interleukin 10)
- BSG (basigin (Ok blood group))
- CD44 (CD44 molecule (IN blood group))
- CNTN2 (contactin 2)
- ITGAV (integrin subunit alpha V)
- CD8B (CD8 subunit beta)
- TBX21 (T-box transcription factor 21)
- SPP1 (secreted phosphoprotein 1)
- MIR155 (microRNA 155)
- NCOA3 (nuclear receptor coactivator 3)
- CD8A (CD8 subunit alpha)
- MBP (myelin basic protein)
- CRYAB (crystallin alpha B)
- ITGB3 (integrin subunit beta 3)
- MIR326 (microRNA 326)
- CD24 (CD24 molecule)
- IL16 (interleukin 16)
- IFNG (interferon gamma)
